Kinase: ROCK1/Rock1
Species: Rattus norvegicus
Database: PTMsigDB
Category: kinase substrate sites curated by PhosphoSitePlus

Substrates and sites (4):
- Irs1 (insulin receptor substrate 1): S635; S302; S632
- Limk2 (LIM domain kinase 2): T505
- Ppp1r12a (protein phosphatase 1, regulatory subunit 12A): T855; T697
- Tsc2 (TSC complex subunit 2): T1203
